Organism: Sus scrofa
Source: Gene Ontology annotations
Aspect: biological process
Evidence codes: IEA electronic annotation

Genes annotated directly (1):
- CYGB (cytoglobin): involved in, IEA

GO term: nitric oxide catabolic process
The chemical reactions and pathways resulting in the breakdown of nitric oxide, nitrogen monoxide (NO), a colorless gas only slightly soluble in water.
Identifier: GO:0046210
Synonyms: nitric oxide breakdown; nitric oxide catabolism; nitric oxide degradation
Parent terms: is a catabolic process; is a nitric oxide metabolic process
